Organism: Drosophila melanogaster
Source: FlyBase phenotype annotations (phenotypic class, or the anatomical structure affected)

Genes whose perturbation gives this phenotype (4):
- tup (tailup): tup<1> PMID:17276922; tup<isl-1> (somatic clone) PMID:17276922
- acj6 (abnormal chemosensory jump 6): acj6<6> (somatic clone) PMID:17276922
- nub (nubbin): nub<2> PMID:17220884
- Chi (Chip): Chi<e5.5> PMID:17276922

Phenotype: antennal lobe glomerulus DM6
Dorso-medial glomerulus of the adult antennal lobe. It lies dorsal to glomerulus VM5 and ventromedial to glomerulus D.
Identifier: FBbt:00003941
Synonyms: antennal glomerulus DM6
Parent terms: is a adult olfactory antennal lobe glomerulus
